Organism: Xenopus laevis
Source: Alliance of Genome Resources disease annotations
Evidence codes: IEA electronic annotation

Associated genes (2):
- rpl35.L (ribosomal protein L35 L homeolog): implicated via orthology, IEA based on RPL35 (Hsa)
- rpl35.S (ribosomal protein L35 S homeolog): implicated via orthology, IEA based on RPL35 (Hsa)

Disease: Diamond-Blackfan anemia 19
A Diamond-Blackfan anemia that has material basis in heterozygous mutation in the RPL35 gene on chromosome 9q33.3.
Identifier: DOID:0111886
Synonyms: DBA19; RPL35-RELATED CONDITION; RPL35-related Diamond-Blackfan anemia
Parent terms: is a autosomal dominant disease; is a Diamond-Blackfan anemia
